Organism: Homo sapiens
Source: Enrichr library Rummagene transcription factors
Set type: gene sets mined from supplementary tables of open-access papers
Resource: https://rummagene.com/

Genes (311):
H4C1 RHOBTB2 EEF1A1P5 H4C12 THEMIS2 STAC DLG3 INPP5F BASP1 RMC1 DGCR2 TRIO LYPD1 LAMA4 LAMB1 EEF1A1 CCN2 LYSMD1 MYCBP2 PFKM STRADB LPCAT1 HELB SREBF2 NIBAN1
SLC1A5 ITPRIPL2 TXNIP TBCB APP RER1 CHST15 GADD45B TRAK2 SNRPE TNFSF15 NDRG1 ARMC5 MAP3K9 LPP RPS6KA4 LOXL2 GNB2 H4C5 RAD51C NDFIP1 GCK IGF2BP1 SCARB1 ADAR
STARD13 DUSP1 ADGRE5 MMP9 SGMS1 H4C3 PPIF RITA1 UGGT1 MSI2 CLEC16A B3GAT3 TBL1X THADA PER1 TNFRSF25 MYO18B EXOSC9 KRT10 CALB2 CD109 PREP RHEB SLC12A8 SAMD4A
CAPRIN1 DOP1B ANK2 ATP2B4 UBE2H SMCO4 PRNP SSBP3 WASF1 CCDC112 CLDN4 PIM1 DLG5 DAPK3 PTPN14 PKIG PRRC2C POLG PGPEP1 TANC2 IGF2BP3 PMS2 SLC35E2A ABL2 CHSY1
ACTN1 AUH HIVEP2 APOL1 PAM PYGB IL15RA LATS2 FLNB VPS51 SEPTIN9 DGKD SERPINB2 CD44 LURAP1L ADGRG1 CEMIP ZNF580 NFKBIA PPARD SSH1 MAFF HEATR1 RNF213 REPS2
CMTM7 MYH9 KCNAB2 FNDC3A TIAM1 PCMT1 DAP AMOTL2 MTRF1L PLXNA1 GMDS TBL1Y CDKN3 JUN TGM2 PRIMPOL H6PD CACNA2D4 RHPN2P1 H4C14 SMAD3 COL6A3 H4C9 OSBPL6 NFE2L2
CAV2 MAPKAPK3 PDK3 SERPINE2 RETREG3 LRP5 SDC1 IQGAP1 NRP1 SPAG9 TGFBR3 USP40 RHPN2 RAB27B ADGRE2 MCTP2 APOL6 IER3 STAT2 TFG MPZL1 TIPIN RGMB ITM2B MDC1
PPP2CA ID3 PFKP UBE2E2 ZNF281 ITGA2 RAB20 CRTC3 CDCP1 TMEM131 H4C11 ABCC3 PXDC1 ETS2 MYOF FRYL EMG1 NFIC MSRA ERRFI1 AHNAK2 GSN KIAA1671 ZBTB7B KDSR
MAP2K3 IL4R SH3RF1 H4C8 UBE2J2 MARCHF5 JAK1 FHL1 IRAK2 LDLR EXTL3 PJA2 TRAF4 YWHAG LAMB3 SRD5A3 SPTSSA COQ2 IL6R CDK5RAP2 NPC1 MTPN ARPC5L TKT PLA2G4C
DTNB SMG1 FAM81A ACSL3 ANXA3 H4C6 PPP1R15B TBC1D22A DST HPCAL1 STXBP1 MACF1 TRIM25 AP1B1 MED14 H4C16 NMT1 SH3GLB1 BAD IER2 ANO6 ANXA1 SDF4 CTNNB1 NUCB1
TSPAN3 MERTK IGF1R PSD3 SRI NID1 ERCC6L2 H4C15 DDR2 NR1D1 NDUFAF6 TPBG DNAJB11 MAD2L2 CDH13 FN1 CLINT1 CHIC2 CRKL EMB FADD EML2 CIITA INSIG1 ROCK2
APOL2 RCN1 TSSC4 CENPW FYCO1 C1RL ICAM1 MYOM3 LTBP2 PTBP1 RAB10 YLPM1 SLC35E2B SPATA2L H4C2 H4C4 SLMAP TRIB3 PAPPA NT5C H4C13 DOCK9 USP24 AKIRIN2 LAMC2
LSM3 EED BACH1 SCCPDH AGRN IKBKB AKAP13 MAST4 CAMTA1 LRBA IL1B

Gene set: PMC8851354-Table 6.xlsx-Ruxolitinib Reg STAT3-bound-Supplementary Table 6 Genes Regulated By Ruxolitinib That Are STAT3 Targets In At Least Two Cell Lines STAT3
Study: PMC8851354
